# meiotic spindle elongation

Organism: Schizosaccharomyces pombe
Source: Gene Ontology annotations
Aspect: biological process
Evidence codes: EXP inferred from experiment

The lengthening of the distance between poles of the spindle during a meiotic cell cycle.

Genes annotated directly (1):
- ase1 (antiparallel microtubule cross-linking factor Ase1): involved in, EXP (happens during meiotic M phase) PMID:34346498

Identifier: GO:0051232
Synonyms: spindle elongation during meiosis
Parent terms: is a spindle elongation; is a meiotic cell cycle process; part of meiotic spindle organization; part of meiotic chromosome segregation
